Organism: Homo sapiens
Source: Harmonizome dataset GO Biological Process Annotations
Set type: biological process
Association: gene-biological process associations from curated gene annotations
Measurement: association by literature curation

Genes (9):
ATF4 FBXW7 HIF1A MCL1 NONO PARK7 PINK1 PRKN RACK1

Set: regulation of oxidative stress-induced neuron death
Any process that modulates the frequency, rate or extent of oxidative stress-induced neuron death. (Gene Ontology, GO_1903203)
Link: http://amigo.geneontology.org/amigo/term/GO:1903203
